Compounds and their targets, Probes & Drugs
Organism: Homo sapiens

PD181181: HSD17B1 (biochemical pActivity 6.07); HSD17B2 (biochemical pActivity 5.44)
PD181195: HSD17B1 (biochemical pActivity 6.2); HSD17B2 (biochemical pActivity 5.71)
PD180955: HSD17B1 (biochemical pActivity 6.25); HSD17B2 (biochemical pActivity 5.62)
PD181060: HSD17B1 (biochemical pActivity 6.31)
PD179109: HSD17B1 (biochemical pActivity 6.33); HSD17B2 (biochemical pActivity 5.35)
PD181057: HSD17B1 (biochemical pActivity 6.34); HSD17B2 (biochemical pActivity 5.65)
PD182013: HSD17B1 (biochemical pActivity 6.4); HSD17B2 (biochemical pActivity 5.79)
PD181055: HSD17B1 (biochemical pActivity 6.47)
PD180958: HSD17B1 (biochemical pActivity 6.47); HSD17B2 (biochemical pActivity 5.63)
PD181075: HSD17B1 (biochemical pActivity 6.73); HSD17B2 (biochemical pActivity 6.25)
PD181076: HSD17B1 (biochemical pActivity 6.76); HSD17B2 (biochemical pActivity 6.13)
PD182261: HSD17B1 (biochemical pActivity 6.77); HSD17B2 (biochemical pActivity 5.9)
PD181074: HSD17B1 (biochemical pActivity 7.0); HSD17B2 (biochemical pActivity 5.47)
PD180450: HSD17B1 (biochemical pActivity 7.19); HSD17B2 (biochemical pActivity 6.29)
PD181393: HSD17B1 (biochemical pActivity 7.38); HSD17B2 (biochemical pActivity 6.33)
PD179541: HSD17B1 (biochemical pActivity 7.4); HSD17B2 (biochemical pActivity 6.19)
PD159913: HSD17B1 (biochemical pActivity 8.66); HSD11B1 (biochemical pActivity 8.68; cellular pActivity 8.66); HSD11B2 (cellular pActivity 8.52)
PD182995: HSD17B1 (cellular pActivity 6.47)
Ethyl estrone-16-methylcarboxylate: HSD17B1 (cellular pActivity 6.52)
PD134997: HSD17B1 (covalent; biochemical pActivity 6.37; cellular pActivity 6.37)
PD134993: HSD17B1 (covalent; biochemical pActivity 6.76; cellular pActivity 6.76)
PD134995: HSD17B1 (covalent; biochemical pActivity 6.82; cellular pActivity 6.82)
EM-1745: HSD17B1 (inhibitor; cellular pActivity 8.1)
PD015291: HSD17B10 (biochemical pActivity 4.4)
GI-570772: HSD17B10 (biochemical pActivity 4.4)
Benzothiazole: HSD17B10 (biochemical pActivity 4.4); ALDH1A1 (biochemical pActivity 4.6)
PD227174: HSD17B10 (biochemical pActivity 4.4); AMPC (biochemical pActivity 4.2); TP53 (biochemical pActivity 4.9)
WAY-334105: HSD17B10 (biochemical pActivity 4.4); AMPC (biochemical pActivity 4.3)
WAY-349233: HSD17B10 (biochemical pActivity 4.4); AMPC (biochemical pActivity 6.5); NS1 (biochemical pActivity 4.7)
WAY-334077: HSD17B10 (biochemical pActivity 4.4); KDM4E (biochemical pActivity 4.4)
WAY-645673: HSD17B10 (biochemical pActivity 4.4); KDM4E (biochemical pActivity 4.5); AMPC (biochemical pActivity 5.9)
WAY-226570: HSD17B10 (biochemical pActivity 4.4); MAPT (biochemical pActivity 4.6)
CEFAMANDOLE: HSD17B10 (biochemical pActivity 4.4); TDP1 (biochemical pActivity 4.4); FBA (biochemical pActivity 4.8)
WAY-358745: HSD17B10 (biochemical pActivity 4.4); TGR (biochemical pActivity 4.4); F2 (biochemical pActivity 7.42)
Aldicarb Sulfoxide: HSD17B10 (biochemical pActivity 4.4); TSHR (biochemical pActivity 7.0); ALDH1A1 (biochemical pActivity 4.55)
PD150800: HSD17B10 (biochemical pActivity 4.45)
ETHYL ACETATE: HSD17B10 (biochemical pActivity 4.45); LMNA (biochemical pActivity 6.85); ALDH1A1 (biochemical pActivity 4.45)
DIPHENYLAMINE: HSD17B10 (biochemical pActivity 4.5)
PD225973: HSD17B10 (biochemical pActivity 4.5)
PD180802: HSD17B10 (biochemical pActivity 4.5); ACHE (biochemical pActivity 7.48)
